Gene set: CTCF_A549_hg19_5 (part 1 of 2)
Species: Homo sapiens
Database: Harmonizome dataset ENCODE Transcription Factor Binding Site Profiles
Set type: transcription factor binding site profile
Association: gene-transcription factor binding site profile associations by binding of transcription factor near transcription start site of gene in cell line
Measurement: transcription factor DNA-binding by ChIP-seq

Genes (3788):
A2ML1, AAA1, AAAS, AADAT, AAMDC, AANAT, AARS2, ABCA1, ABCA15P, ABCA17P, ABCA2, ABCA3, ABCB10, ABCB8, ABCC5, ABCD1, ABCD4, ABHD14A, ABHD14A-ACY1, ABHD14B, ABHD15, ABHD17C, ABHD6, ABHD8, ABI1,
ABLIM3, ABR, ABT1, ABTB2, ABTB3, ACADVL, ACBD4, ACCS, ACHE, ACKR3, ACOT1, ACOT13, ACOT7, ACSF2, ACSL3, ACSM1, ACSS2, ACTB, ACTL10, ACTR1A, ACTR1B, ACY1, ADAM12, ADAM15, ADAM17,
ADAMTS16, ADAMTS17, ADAMTS7, ADAMTSL2, ADAMTSL5, ADAP1, ADCK5, ADCY4, ADD2, ADGRB2, ADGRG2, ADIRF, ADISSP, ADM, ADNP, ADORA1, ADORA2B, ADPGK, ADPRS, ADRA1B, ADRA1D, ADRA2A, ADRA2B, ADRM1, ADSL,
ADSS1, ADSS2, AFAP1L2, AFMID, AFTPH, AGAP3, AGBL3, AGFG1, AGMAT, AGO1, AGO2, AGRN, AHCY, AHCYL1, AHSA1, AHSG, AIPL1, AIRIM, AJAP1, AJM1, AJUBA, AK3, AKAP1, AKAP8L, AKR1B1,
AKR1B15, AKR1C2, ALAD, ALCAM, ALDH1A2, ALDH3A2, ALDH3B1, ALDH5A1, ALDH7A1, ALDH9A1, ALG10, ALG10B, ALG13, ALG1L1P, ALG3, ALG5, ALK, ALKAL2, ALKBH1, ALKBH2, ALKBH8, ALOXE3, ALPL, AMFR, AMMECR1L,
AMZ1, ANAPC2, ANGPTL5, ANKAR, ANKH, ANKLE1, ANKLE2, ANKMY1, ANKRD10, ANKRD13B, ANKRD13D, ANKRD17, ANKRD18A, ANKRD18DP, ANKRD2, ANKRD20A1, ANKRD20A11P, ANKRD20A2P, ANKRD20A3P, ANKRD20A4P, ANKRD20A5P, ANKRD20A8P, ANKRD31, ANKRD36, ANKRD36B,
ANKRD39, ANKRD44, ANKRD46, ANKRD52, ANKRD53, ANKRD6, ANKRD63, ANKS6, ANO5, ANO6, ANO9, ANP32B, ANTKMT, ANTXR1, ANXA2P2, ANXA2R, ANXA5, AOC2, AP1S3, AP2A2, AP3M2, AP4B1, AP4E1, AP5S1, APBA1,
APBB2, API5, APLN, APMAP, APOA1, APOA5, APOB, APOBEC1, APOL2, APOO, APP, APRT, AQP3, AQP7, AQP7P1, AQP7P3, AQR, ARAF, ARF5, ARFGAP2, ARFRP1, ARG2, ARHGAP22, ARHGAP26, ARHGAP27,
ARHGAP29, ARHGDIA, ARHGEF12, ARHGEF16, ARHGEF17, ARHGEF39, ARHGEF40, ARID2, ARK2N, ARL15, ARL2, ARL2-SNX15, ARL2BP, ARL4A, ARL5C, ARL6IP1, ARL6IP6, ARL8B, ARMC12, ARMC5, ARMH3, ARPC3, ARRB2, ARRDC3, ARSG,
ARSI, ARTN, ASAP2, ASB6, ASB8, ASB9P1, ASCL2, ASF1A, ASF1B, ASGR1, ASIC1, ASNSD1, ASTL, ATAD2B, ATF1, ATF7IP, ATG101, ATG13, ATG16L1, ATG16L2, ATG2A, ATL1, ATL2, ATL3, ATM,
ATMIN, ATN1, ATOSA, ATOSB, ATP1B3, ATP2B4, ATP5F1D, ATP5MC2, ATP5ME, ATP5MJ, ATP6V0A1, ATP6V0CP3, ATP6V0D1, ATP6V0E2, ATP6V1A, ATP6V1D, ATP6V1F, ATP6V1G2, ATP7A, ATP8B2, ATP8B3, ATXN1, ATXN3, ATXN7L1, ATXN7L3B,
AVIL, AVPR1A, AZGP1P1, AZIN1, B2M, B3GALNT2, B3GAT2, B3GLCT, B3GNT2, B4GALNT1, B4GALT4, BACC1, BACE1, BAG3, BAIAP2L1, BAK1, BAMBI, BARX2, BASP1, BASP1-AS1, BATF2, BATF3, BAZ2A, BBS10, BBS12,
BBS5, BCAM, BCAP29, BCAP31, BCAR3, BCAS4, BCL11B, BCL2L1, BCL6B, BCO2, BCR, BCRP2, BCS1L, BDH2, BECN1, BEND3, BEND6, BEST4, BHLHE40, BHLHE41, BHMT, BICD1, BICD2, BICDL2, BICDL3P,
BIRC2, BIRC3, BIRC7, BIVM, BLID, BLTP2, BLVRB, BMP1, BMS1P1, BNIP1, BNIP2, BNIP3L, BOD1, BOLA2, BOLA2B, BOLA3, BOLA3-DT, BOLL, BORCS5, BPI, BPTF, BRAF, BRAT1, BRD8, BRF2,
BRPF3, BTBD17, BTBD18, BTC, BTF3, BTG1, BYSL, BZW1, C11orf24, C11orf86, C12orf42, C12orf56, C12orf57, C15orf40, C16orf86, C16orf95, C19orf12, C1orf115, C1orf220, C1orf52, C1orf56, C1QBP, C1QC, C1QL4, C1R,
C1RL, C1RL-AS1, C1S, C20orf203, C2CD3, C2CD4A, C2orf72, C3orf18, C3orf36, C3orf49, C3orf80, C4orf46, C6orf89, C8G, C9orf163, C9orf40, CA11, CA2, CAB39, CABLES2, CACNA1S, CACNA2D1, CACNB3, CACNG7, CACYBP,
CADM1, CALB2, CALCB, CALHM5, CALM2, CAMK2D, CAMLG, CAMTA2, CAPN1, CAPRIN2, CARINH, CARM1, CARMIL1, CARMIL2, CARNMT1, CASKIN1, CASKIN2, CASP10, CASP7, CASP8, CASTOR1, CATIP, CATSPER4, CATSPERD, CATSPERG,
CATSPERZ, CAV1, CBL, CBLL1, CBLN2, CBX4, CBX6, CCBE1, CCDC110, CCDC124, CCDC142, CCDC144A, CCDC144BP, CCDC144CP, CCDC144NL, CCDC149, CCDC150, CCDC175, CCDC178, CCDC184, CCDC42, CCDC59, CCDC6, CCDC63, CCDC7,
CCDC71L, CCDC73, CCDC80, CCDC83, CCDC85A, CCDC85B, CCDC87, CCDC88C, CCDC90B, CCDC97, CCER1, CCL1, CCL27, CCN1, CCN2, CCN3, CCND1, CCNI2, CCPG1, CCR10, CCS, CCZ1, CCZ1B, CD14, CD160,
CD164, CD1B, CD209, CD22, CD24, CD274, CD300LB, CD300LG, CD55, CD58, CD6, CD80, CD8A, CDAN1, CDC14A, CDC20, CDC20B, CDC26, CDC37, CDC37L1, CDC40, CDC42BPG, CDC42EP1, CDC42EP2, CDC42EP4,
CDC42SE1, CDC50B, CDC73, CDCA4, CDCA8, CDH1, CDH23, CDH24, CDH4, CDIPT, CDK11A, CDK11B, CDK14, CDK17, CDK2AP1, CDK3, CDK5RAP3, CDK9, CDKL4, CDKN1C, CDON, CDRT15P3, CDS2, CEACAM1, CEACAM3,
CEACAM5, CEACAM6, CEACAM8, CEBPA, CEBPB, CEBPD, CEBPE, CELF1, CELSR3, CEMIP, CEMIP2, CENPB, CENPL, CENPN, CENPO, CENPS, CENPS-CORT, CENPV, CEP120, CEP126, CEP135, CEP162, CEP350, CEP43, CEP70,
CEP85, CERCAM, CERK, CERS1, CES3, CETN4P, CFAP184, CFAP251, CFAP276, CFAP299, CFAP52, CFAP58, CFAP68, CFAP77, CFLAR-AS1, CFTR, CGB1, CGB2, CGNL1, CHAF1A, CHCHD10, CHCHD6, CHCT1, CHD1L, CHD9,
CHEK1, CHGB, CHMP4C, CHP1, CHPF, CHPT1, CHRFAM7A, CHRM1, CHRNA3, CHRNA7, CHRND, CHRNE, CHST11, CHST13, CHST2, CHST7, CHSY1, CIAO1, CIAO2A, CIAO3, CIART, CIB1, CIB2, CILK1, CILP,
CIMIP2C, CIMIP5, CISD3, CITED2, CITED4, CIZ1, CKB, CLASP2, CLCF1, CLCN2, CLCN3, CLDN1, CLDN2, CLEC11A, CLEC12B, CLGN, CLIP1, CLN3, CLPB, CLTA, CLTB, CLU, CMKLR1, CMPK1, CMPK2,
CMTM3, CMTM4, CMTM8, CNEP1R1, CNIH1, CNNM1, CNNM2, CNNM4, CNOT11, CNOT4, CNPPD1, CNPY1, CNPY2, CNTFR, CNTNAP1, CNTNAP3, CNTNAP3B, COBLL1, COCH, COG1, COG2, COG8, COIL, COL11A1, COL12A1,
COL13A1, COL14A1, COL16A1, COL1A1, COL1A2, COL20A1, COL22A1, COL23A1, COL26A1, COL27A1, COL5A2, COL8A2, COL9A2, COLCA1, COMMD2, COMMD7, COMTD1, COPS5, COPS7B, COPS8, COPZ1, COPZ2, COQ10A, CORIN, CORO1C,
CORO2A, CORO2B, COX14, COX6A1, COX7A2L, COX7B, COXFA4L2, COXFA4L3, CPEB3, CPED1, CPNE4, CPNE7, CPNE8, CPS1-IT1, CPSF1, CPZ, CRABP2, CRACR2A, CRB2, CRBN, CREB3, CREB3L1, CREB3L2, CREB5, CREG2,
CRELD1, CREM, CRH, CRIM1, CRIP1, CRKL, CRLF3, CRY1, CRYBB2P1, CRYZ, CSF3, CSH1, CSH2, CSHL1, CSK, CSMD3, CSNK1A1, CSNK1G1, CSNK2A2, CSPP1, CST9, CT45A1, CT45A2, CT45A3, CT45A5,
CT45A6, CT62, CTAG1A, CTAG1B, CTBP2, CTCF, CTCFL, CTDNEP1, CTHRC1, CTNNA3, CTSB, CTSO, CTTNBP2NL, CTXN1, CUL5, CUTA, CUX1, CUX2, CXCL1, CXCL12, CXCL2, CXCL3, CXCL5, CXorf58, CYB561D1,
CYB5D1, CYB5R1, CYC1, CYP1B1, CYP20A1, CYP26A1, CYP26C1, CYP27B1, CYP2A13, CYP2A6, CYP3A7, CYP46A1, CYP51A1, CYREN, CYRIB, CYS1, CYTH3, D2HGDH, DAB2, DACT3, DAGLA, DALRD3, DAPK2, DAPK3, DARS2,
DBIL5P, DBNDD1, DCAF5, DCC, DCLK3, DCLRE1B, DCTN1, DCTN6, DCTPP1, DCXR, DDAH1, DDAH2, DDIT4, DDTL, DDX11L10, DDX11L2, DDX18, DDX20, DDX21, DDX23, DDX46, DDX47, DDX6, DEAF1, DECR1,
DECR2, DEF6, DEF8, DEFB121, DEFB132, DEK, DENND1C, DENND4B, DENND6B, DENR, DEPDC1B, DEPTOR, DET1, DGAT1, DGKA, DHRS13, DHRS4, DHRS4-AS1, DHRS4L1, DHRS7, DHX34, DHX35, DHX8, DIAPH1, DIP2B,
DIPK1A, DIRAS2, DIRC3, DISP3, DKK1, DKK2, DKKL1, DLG4, DLK2, DLL3, DLL4, DLX2, DLX3, DMAC2, DMRT2, DMRTA1, DMTN, DNAAF2, DNAAF3, DNAH7, DNAJB2, DNAJC11, DNAJC22, DNASE1, DNER,
DNLZ, DNM1, DNM1P41, DNM2, DNMBP, DNMT3A, DNMT3B, DNPEP, DNPH1, DOC2GP, DOCK5, DOCK8, DOCK8-AS1, DOK2, DOP1A, DPAGT1, DPH1, DPH7, DPP3, DPP8, DPY19L1, DPYSL5, DRC12, DRC2, DRC8,
DRD1, DRD3, DSEL, DSN1, DTD1, DTL, DTWD2, DTX4, DUSP1, DUSP11, DUSP13B, DUSP16, DUSP23, DUSP5, DUSP7, DUSP9, DVL1, DYNC1LI2, DYNLL1, DYRK3, E2F3, EARS2, EBF2, ECE2, ECEL1P2,
ECHDC2, ECI1, ECSIT, EDAR, EDN1, EEF2, EEF2K, EEIG2, EFHD1, EFNA4, EFNB1, EFNB2, EFR3B, EGLN2, EGR1, EGR2, EHBP1L1, EHD1, EHD2, EHD3, EHD4, EI24, EID2, EID2B, EIF1,
EIF1B, EIF2B4, EIF2D, EIF2S1, EIF2S3, EIF3C, EIF3F, EIF3G, EIF4EBP1, EIF5B, ELAPOR1, ELAVL3, ELF3, ELF5, ELFN2, ELK4, ELL, ELL2, ELL3, ELMO1, ELMO3, ELMOD2, ELN, ELOA2, ELOF1,
ELOVL2, ELOVL4, ELOVL7, ELP5, ELP6, EME2, EML3, EMP2, ENC1, ENDOG, ENKD1, ENOPH1, ENOSF1, ENTREP2, EOGT, EOLA1, EOMES, EP400, EPAS1, EPB41L4A, EPB41L4A-AS1, EPB41L4B, EPC1, EPCIP-AS1, EPHA1,
EPHA4, EPHA6, EPHB1, EPHB3, EPHB4, EPHB6, EPHX1, EPN2, EPO, EPOP, EPOR, EPPIN, EPPIN-WFDC6, ERBB3, ERBIN, ERCC4, ERCC5, ERI2, ERLIN2, ERMN, ERMP1, ESAM, ESCO1, ESPL1, ESPN,
ESRP1, ESRRA, ESS2, ESYT1, ETFDH, ETS2, EVI5L, EVPLL, EXD1, EXD3, EXO1, EXOG, EXOSC6, EXOSC8, EXT2, EXTL3, EYA4, F10, F2R, F5, F8A1, F8A2, F8A3, FA2H, FAABTP,
FADS1, FADS2, FAF2, FAHD2A, FAM106A, FAM106C, FAM133B, FAM151B, FAM156A, FAM162A, FAM167A, FAM167B, FAM171A1, FAM171A2, FAM177B, FAM184A, FAM194C, FAM199X, FAM201A, FAM20A, FAM215A, FAM216A, FAM217B, FAM220A, FAM221A,
FAM224A, FAM224B, FAM225A, FAM225B, FAM226A, FAM226B, FAM229B, FAM241B, FAM3C, FAM43A, FAM47E-STBD1, FAM50B, FAM66A, FAM66B, FAM66C, FAM66D, FAM66E, FAM76A, FAM78B, FAM89B, FANCI, FANCM, FAR1, FARP1, FASN,
FASTKD4, FBXL19-AS1, FBXL8, FBXO11, FBXO16, FBXO17, FBXO34, FBXO4, FBXO43, FBXO6, FBXO7, FBXW5, FCHO2, FCHSD2, FDPS, FDX1, FDXACB1, FEM1A, FERMT3, FES, FFAR1, FGD6, FGF1, FGF14-IT1, FGF18,
FGF19, FGF7, FGF8, FGFBP2, FGFBP3, FGFR1, FGFR4, FHIP2A, FHOD1, FHOD3, FIBCD1, FIBP, FIGLA, FIMP1, FIS1, FITM2, FJX1, FKBP10, FKBP11, FKBP3, FKBP7, FLJ25758, FLJ33534, FLJ36777, FLJ42351,
FLJ42627, FLJ44511, FLJ45513, FLNA, FLNB, FLRT2, FLRT3, FLT3LG, FLT4, FLVCR2, FMC1, FMN2, FMNL3, FMO4, FNDC5, FNDC8, FNTB, FOXA1, FOXA2, FOXA3, FOXD2, FOXE1, FOXL2, FOXL2NB, FOXO1,
FOXS1, FRA10AC1, FRG1, FRG1BP, FRK, FRMD3, FRMD6-AS1, FRS2, FRS3, FST, FSTL4, FTCDNL1, FTSJ1, FUBP1, FUCA1, FUCA2, FUT8, FXN, FXR2, FXYD3, FXYD5, FXYD7, FYB2, FZD5, GAA,
GAB2, GABBR2, GABPB2, GABRA5, GAD1, GADD45B, GADD45G, GALK1, GALNS, GALNT12, GALNT13, GALNT14, GALNT16, GALNT4, GALR2, GALT, GAREM1, GAREM2, GARIN1A, GAS1, GASK1B, GATA3, GATA6, GATAD1, GBA1LP,
GBX1, GBX2, GCG, GCH1, GCLC, GCLM, GDAP1L1, GDF1, GDF5, GDF6, GDF9, GDPD1, GDPD2, GDPD3, GDPD5, GDPGP1, GEM, GEMIN4, GET4, GFER, GFI1B, GFM1, GFM2, GGA1, GGACT,
GGT3P, GGT7, GGT8P, GGTA1P, GGTLC2, GH1, GH2, GHR, GHRLOS, GIMAP8, GINM1, GINS4, GIPC3, GJC3, GJD3, GLCE, GLI1, GLIPR1L1, GLIPR1L2, GLIS2, GLOD5, GLP2R, GLRA2, GLTP, GLTPD2,
GMFB, GMIP, GMPPA, GMPS, GNA14, GNAI1, GNAS, GNAS-AS1, GNAT1, GNPDA1, GNPTAB, GOLT1A, GON7, GORASP2, GOSR1, GOT2, GP1BB, GPAT2, GPAT4, GPATCH4, GPER1, GPKOW, GPN3, GPR108, GPR142,
GPR156, GPR160, GPR3, GPR35, GPR37L1, GPRASP1, GPRASP2, GPRC5A, GPRC5B, GPRIN1, GPX8, GRAMD1C, GRB2, GREB1L, GRIK4, GRIN2A, GRIN3B, GRK2, GRK5, GRM8, GRN, GRPR, GRWD1, GSE1, GSS,
GSTA4, GSTP1, GTF2H2, GTF2H2B, GTF2H2C, GTF2H2C_2, GTF2IRD2, GTF2IRD2B, GTPBP10, GUCY1A2, GUCY2EP, GULP1, GUSBP1, GUSBP15, GUSBP2, GUSBP3, GUSBP4, GUSBP5, GXYLT1, GYG1, GYS1, H1-10, H1-10-AS1, H19, H2AC20,
H2AC21, H2AC25, H2AX, H2AZ1, H2AZ2, H2BC21, H2BC26, H3-3A, H3-3B, H3P6, H4C14, H4C15, H4C16, H4C2, H4C8, H6PD, HACD1, HAO2, HAPLN1, HAPLN2, HAPLN3, HARBI1, HAS2, HAS3, HAUS7,
HAX1, HBEGF, HBQ1, HCG11, HCG25, HCN1, HCN2, HCN3, HCRT, HCRTR1, HDAC10, HDAC5, HDAC7, HDDC3, HEATR3, HEBP2, HECTD1, HECW2, HEPACAM2, HERC5, HERC6, HES1, HES3, HES4, HEXIM1,
HEXIM2, HEYL, HGFAC, HGSNAT, HIBCH, HIC1, HIF1AN, HINT1, HINT2, HINT3, HIPK2, HLCS, HM13, HMGB3P1, HMGCR, HMGN2, HMGXB3, HMSD, HNF1A-AS1, HNF1B, HNRNPDL, HNRNPH3, HNRNPLL, HNRNPUL1, HOOK2,
HOXA10, HOXA10-HOXA9, HOXA5, HOXB5, HOXC10, HPCA, HPCAL1, HPD, HPX, HRK, HROB, HS1BP3, HS3ST1, HS3ST3B1, HSD17B1, HSD17B10, HSD17B14, HSD17B6, HSD3B7, HSPA2, HTR1A, HTR1E, HTR7, HUNK, HYAL2,
HYCC1, IARS1, IBA57, ICA1L, ICAM1, IDE, IDH1, IDUA, IFFO1, IFI35, IFI6, IFNL2, IFNL3, IFT22, IFT38, IFT46, IGBP1, IGF1R, IGF2, IGFBP3, IGFBP4, IGFBP5, IGFBP6, IGSF11, IGSF22,
IGSF9, IKZF3, IL12A, IL12B, IL15RA, IL19, IL1RAP, IL1RAPL2, IL20, IL27, IL27RA, IL36R, IL6, IL6R, ILF2, IMP3, INAVA, INCENP, ING5, INHBE, INKA1, INKA2, INPP1, INPP4B, INPP5A,
INPP5K, INSL6, INSR, INSRR, INSYN2B, INTS1, INTS14, INTS15, INTS7, INTS8, IPO13, IPO9, IQCN, IQGAP2, IRAG1-AS1, IRAK2, IRAK4, IRF9, IRGM, IRGQ, IRS1, ISCA2, ISCU, ISG20, ISG20L2,
ISLR2, ISY1, ISY1-RAB43, ITFG2, ITGA1, ITGA10, ITGA2, ITGA3, ITGA4, ITGA6, ITGA9, ITGB3, ITGB8, ITLN2, ITM2C, ITPK1, IVNS1ABP, JADE1, JADE2, JADE3, JAG1, JAG2, JKAMP, JMJD6, JMJD8,
JRK, JUN, JUP, KANK1, KAT2B, KAT5, KATNBL1, KAZALD1, KBTBD13, KCNA2, KCNA7, KCNB1, KCNC1, KCNC3, KCND1, KCND2, KCNE1, KCNF1, KCNG3, KCNH1, KCNH4, KCNIP2, KCNJ11, KCNJ2, KCNJ5-AS1,
KCNJ6, KCNK13, KCNK15, KCNK5, KCNN4, KCNQ3, KCNT1, KCTD11, KCTD15, KCTD18, KCTD19, KCTD20, KCTD6, KCTD8, KDELR1, KDM3B, KDM7A, KHDC1, KHK, KHNYN, KIAA1549L, KIAA1671, KIF14, KIF1B, KIF20A,
KIF21A, KIF22, KIF26A, KIF26B, KIF27, KIFAP3, KIFBP, KIFC2, KIRREL1, KIRREL3-AS3, KISS1R, KITLG, KLC2, KLC3, KLF1, KLF16, KLHDC10, KLHDC2, KLHDC8B, KLHDC9, KLHL12, KLHL22, KLHL30, KLK10, KMO,
KMT2D, KPNA6, KPTN, KRABD3, KRT7, KRT82, KRT8P41, KRTAP5-10, KRTAP5-5, KRTCAP2, KYNU, L3HYPDH, LACTB2, LAMA3, LAMB1, LAMC1, LAMC3, LARP6, LASP1, LCAT, LCE1F, LCN10, LCN8, LCOR, LCTL,
LDAF1, LDHC, LENEP, LETM2, LETMD1, LGI4, LGR6, LHFPL7, LHX4, LIG3, LIMD1, LIMK2, LIN7B, LINC00229, LINC00240, LINC00324, LINC00466, LINC00475, LINC00482, LINC00518, LINC00574, LINC00612, LINC01011, LINC01551, LINC01600,
LINC01621, LINC02210, LINC02716, LINC02870, LINC02875, LINC02908, LINGO1, LIX1, LKAAEAR1, LLGL2, LMO1, LMOD3, LMTK2, LOC100128076, LOC100128531, LOC100130950, LOC100130987, LOC100131655, LOC100132111, LOC100132352, LOC100132356, LOC100132741, LOC100133286, LOC100133920, LOC100190940,
LOC100268168, LOC100287042, LOC100288069, LOC100288181, LOC100288778, LOC100289656, LOC100499194, LOC100505478, LOC100505549, LOC100505622, LOC100505658, LOC100505666, LOC100505978, LOC100506474, LOC100507140, LOC100507373, LOC100507501, LOC100507577, LOC100630918, LOC100652770, LOC113230, LOC145783, LOC150776, LOC153684, LOC154761,
LOC256880, LOC283194, LOC283335, LOC283731, LOC284009, LOC284080, LOC284294, LOC284632, LOC284837, LOC284950, LOC285626, LOC285847, LOC286190, LOC339593, LOC344967, LOC388242, LOC439994, LOC440028, LOC440117, LOC440600, LOC440700, LOC613038, LOC63930, LOC642361, LOC643542,
LOC645513, LOC646938, LOC648691, LOC648987, LOC653486, LOC727710, LOC727924, LOC728084, LOC729609, LOC730101, LOC730102, LOC730668, LOC81691, LOC91450, LOH12CR2, LONP1, LOX, LOXHD1, LOXL1, LPA, LPCAT3, LPCAT4, LPGAT1, LPIN1, LPIN3,
LPXN, LRATD1, LRATD2, LRCH1, LRFN2, LRIG2, LRP1, LRP10, LRP11, LRP4, LRRC10B, LRRC15, LRRC3, LRRC34, LRRC36, LRRC37A3, LRRC3C, LRRC46, LRRC49, LRRC4C, LRRC59, LRRC71, LRRC8C, LRRC8C-DT, LRRK1,
LRRN3, LRRTM3, LSG1, LSM11, LSM4, LSMEM1, LSR, LTB4R2, LTBP1, LTBP2, LUC7L2, LURAP1L, LXN, LY6K, LYL1, LYRM9, LYSMD3, LYST, LZIC, LZTR1, LZTS2, M6PR, MACF1, MACROH2A2, MADCAM1,
MADD, MAF, MAFA, MAFB, MAFG, MAFG-AS1, MAGEH1, MAGIX, MALL, MAML2, MAN1C1, MAN2A1, MAN2A2, MAN2C1, MAP1LC3C, MAP2, MAP2K1, MAP2K7, MAP3K20, MAP3K4, MAP3K5, MAP3K6, MAP4K5, MAP6D1, MAP7,
MAPK14, MAPK1IP1L, MAPK8IP3, MAPK9, MAPKBP1, MAPT, MARCHF2, MARCHF5, MARCHF7, MARCHF9, MARCKS, MARCKSL1, MARF1, MARK2, MARS1, MARVELD2, MAST1, MAT2A, MATCAP1, MATN2, MATN4, MAZ, MB, MBD5, MBOAT4,
MBTPS2, MC1R, MC3R, MC5R, MCIDAS, MCM10, MCTP1, MDP1, MEAF6, MEAK7, MECOM, MED11, MED12L, MED13, MED20, MED23, MED4, MEF2D, MEG3, MEGF10, MEGF11, MEGF8, MEIOC, MELTF, MELTF-AS1,
MERTK, MESP1, MESP2, MEST, MET, METAP1, METRN, METTL21A, METTL23, METTL25, METTL25B, METTL5, MEX3B, MGARP, MGAT5B, MGC12916, MGC72080, MGRN1, MICAL2, MICAL3, MICALL1, MIEN1, MIF4GD, MINAR1, MINDY1
